Organism: Rattus norvegicus
Source: Alliance of Genome Resources disease annotations
Evidence codes: IEA electronic annotation

Associated genes (1):
- Arhgef18 (Rho/Rac guanine nucleotide exchange factor 18): implicated via orthology, IEA based on ARHGEF18 (Hsa)

Disease: retinitis pigmentosa 78
A retinitis pigmentosa characterized by central visual disturbance, visual field defects, and nyctalopia that has material basis in homozygous or compound heterozygous mutation in the ARHGEF18 gene on chromosome 19p13.
Identifier: DOID:0061113
Synonyms: RP78
Parent terms: is a autosomal recessive disease; is a retinitis pigmentosa
